regulation of DNA recombination (GO:0000018)
Caenorhabditis elegans, WormEnrichr library GO Biological Process AutoRIF

Set type: genes linked to the term through PubMed papers that mention both

Genes (33):
acer-1 air-2 brc-1 C25G6.3 ced-13 cra-1 dpy-2 dpy-27 egl-1 fcd-2 him-6 hpl-1 hpl-2 htp-3 hus-1 jmjd-1.1 jmjd-1.2 kin-18 ksr-2 lig-4 lys-9 mpk-1 mys-1 peel-1 pha-4
rad-51 rad-54.L sgo-1 smc-3 smc-4 smc-5 xnd-1 xpf-1
